# limb development

Organism: Xenopus tropicalis
Source: Gene Ontology annotations
Aspect: biological process
Evidence codes: IBA biological aspect of ancestor; IEA electronic annotation; IMP mutant phenotype

The process whose specific outcome is the progression of a limb over time, from its formation to the mature structure. A limb is an appendage of an animal used for locomotion or grasping. Examples include legs, arms or some types of fin.

Genes annotated directly (4):
- crbn (cereblon): involved in, IBA
- kat2b (K(lysine) acetyltransferase 2B): acts upstream of or within, IEA
- wnt3a (Wnt family member 3A): acts upstream of or within, IEA
- znrf3 (zinc and ring finger 3): acts upstream of or within, IMP PMID:29769720

Further genes annotated to more specific terms (7):
- sall3 (spalt-like transcription factor 3)
- map3k20 (mitogen-activated protein kinase kinase kinase 20)
- sp9 (Sp9 transcription factor)
- sall4 (spalt-like transcription factor 4)
- tfap2b (transcription factor AP-2 beta)
- thra (thyroid hormone receptor alpha)
- sall1 (spalt-like transcription factor 1)

Identifier: GO:0060173
Synonyms: paired limb/fin development
Parent terms: is a appendage development
Child terms with annotated genes: limb morphogenesis (7)
